# [3H]RAUWOLSCINE

Organism: Homo sapiens
Source: DGIdb

Targets (4):
- HTR2B (5-hydroxytryptamine receptor 2B): inhibitor; GuideToPharmacology
- ADRA2A (adrenoceptor alpha 2A): inhibitor; GuideToPharmacology
- ADRA2C (adrenoceptor alpha 2C): inhibitor; GuideToPharmacology
- ADRA2B (adrenoceptor alpha 2B): inhibitor; GuideToPharmacology
